# infarct

Organism: Homo sapiens
Source: Harmonizome dataset GeneRIF Biological Term Annotations
Set type: biological term
Association: gene-biological term associations from literature-supported statements describing functions of genes
Measurement: association by literature curation

Genes (111):
GRIN1, AGGF1, SLC2A9, CD40LG, CKM, MB, CST3, TNFSF11, VAMP8, PPARA, ATP13A2, MMP2, TNNT1, ACTA2, PI3, MIR499A, IGFBP3, IL1RN, MPO, CXCR1, CD44, ABCC9, HGF, CETP, MBL2,
ARG1, IL6, THBD, KCNJ11, ANXA5, APCS, F11, CYP2J2, MMP1, TLR4, CXCL10, CKB, FGF2, LIPC, TNFRSF11B, NTN1, TNFRSF1A, ICAM1, ANGPTL4, GDF15, EGR1, TIMP1, NOS3, PON1, C4B,
TFPI, PARK7, CRP, TNFRSF1B, APOE, VCAM1, LTA, NPPB, TNNI3, ACE, S100A6, LPL, MMP3, S100P, LGALS3, C3, MIR133A1, S100B, ACE2, KLKB1, ELN, POSTN, VTN, PPARG, MIR208B,
PLAT, CASR, GZMB, IL6R, MMP9, F12, TP53, IGFBP1, SCG2, RELA, IL10, CGB3, NPR1, G6PD, CCL2, TNNT2, CYP1A1, TFAM, MTHFR, GSTM1, ITLN1, SERPINE1, APOA1, CCR2, CPB2,
HNRNPUL1, CSF3, NFKBIL1, CYP2C19, TLR2, GHRL, CXCR2, AGTR1, ADIPOQ, AVP, CASP3
